Organism: Mus musculus (genes given as human orthologs)
Source: Harmonizome dataset MPO Gene-Phenotype Associations
Set type: phenotype
Association: gene-phenotype associations from phenotyping studies of knockout mice
Measurement: association by various assays depending on phenotype

Genes (15):
AIPL1, C1QTNF5, CNGB3, GUCA1A, GUCY2D, MITF, NXNL1, NXNL2, OTX2, PDE6B, PDE6C, PRPH2, RPGR, RS1, STRA6

Gene set: decreased retinal cone cell number
reduced number of one of the photoreceptor cell types in the retina, in which the photopigment is in invaginations of the cell membrane of the outer segment (Mammalian Phenotype Ontology, MP_0008446)
Link: http://www.informatics.jax.org/searches/Phat.cgi?id=MP:0008446
